Organism: Homo sapiens
Source: Harmonizome dataset TargetScan Predicted Conserved microRNA Targets
Set type: microRNA
Association: target gene-microRNA associations predicted using conserved miRNA seed sequences
Measurement: association by computational motif search

Genes (454):
PEAK1, SAMD8, PRG4, ANLN, RAB11FIP1, BRINP1, ADGRL4, KCTD12, MYO1C, MIDEAS, NR3C2, DVL1, ZFYVE16, HSBP1, KCTD3, KRAS, TNFRSF1A, NFASC, ALG13, BAHCC1, GRPEL2, CSRP2, CDKN1B, ECT2, MED13L,
PTGFRN, SBDS, RIC3, RPS6KC1, ERLIN1, ELL, NECAP1, APPL2, IFNGR2, ADRB2, ANK3, SLC11A2, JADE1, GSE1, DRAM1, BNIP3, ACTR3B, ASH1L, SPAG9, PURB, MEDAG, DIP2A, MEX3C, ARHGEF6, NUP35,
NOVA1, POLI, HDLBP, JADE3, ITGA4, PLPP3, RRAGA, APBB2, DYNLT1, QRICH1, ASPH, PCYT1A, ERP27, FRK, SIAH1, CXADR, YWHAG, FAM131B, KIF13A, ZNF362, EEA1, ZNF248, PTPRB, SPPL3, SORT1,
RSKR, KLF9, KBTBD3, MTFR1, KHDRBS2, WIPF2, SFMBT1, FRS2, ANK2, CTNNA1, LARS1, MAP4K3, CDC7, DDR1, RHOQ, TMEM63B, ETV6, THBD, SUCLG2, WIPI1, EHF, TMEM65, MBTD1, NAB1, ANKRD17,
ILDR2, TLCD1, HERPUD1, CASK, TNFAIP1, DOCK7, CMTM4, RMND5A, DCAF12, OSBPL3, GNG10, ITSN2, DNAJC25-GNG10, ZNF513, RALGPS2, RAD23B, UACA, NXF1, TAOK1, KDELR1, HIF1A, TXNDC17, ARL3, CDK19, TMED7,
RAB12, SMURF1, NLGN3, PKN2, TMPO, AEBP2, NSF, LAPTM4A, FMR1, YES1, YTHDF3, ATP7A, UBTD2, ARMCX3, NEDD4L, EIF4A1, CERT1, ACVR2A, ROPN1B, BCLAF1, MINDY2, SPTLC1, PFKM, SIK2, TIGAR,
RGL2, NFKBIE, NFKBIZ, CPEB2, RELCH, RNF111, DST, LPAR1, IL1A, SLC17A4, IGDCC4, SMIM13, COL4A1, RORA, CTNNB1, USP31, DYNC1H1, RELL1, CTNND1, COPA, RPS6KA3, SGK3, FERRY3, C8orf44-SGK3, VEGFC,
PACS2, ATP2B1, GPR88, DTNA, KCTD5, RBSN, PARD6B, TP53INP1, ETV1, SOS1, GCNT1, SYNC, TRIM23, MAP4K4, ABCC9, GALNT2, FKTN, ACBD4, ELF2, EMP2, CARMIL1, SMAD4, RRAS2, MTMR9, DGCR2,
DAG1, EGLN1, PLCB3, TSC22D2, LRRTM2, TET2, CCNYL1, VPS52, CFL2, GPR137C, FBXO11, USF1, PIK3C2A, ZNF687, WWTR1, GTF2I, SETBP1, NCK2, IGSF3, E2F7, MFSD2A, BMPR2, NUP43, SLC35F1, SAMD4A,
USP37, KAT2B, OLFM3, UBP1, PABIR1, PSAP, ITPKA, MEGF9, GAREM1, RBMS2, FXR1, PLD2, TRPC5, ERCC4, SLA, AFF4, FYB1, GRIA1, RLIM, RALA, GET1, ALDH1A3, DCTN4, YWHAE, ATF7,
OTUD4, MOSMO, SH3GL1, PCDH17, PRDX6, PDZD2, PPM1A, TEAD1, FOSL1, ACSL6, SLC16A4, PDK3, AKAP11, ITPKB, EVI5, WDR45B, SLC25A25, TMTC3, ITGA5, CLTC, EIF4E3, PHLDB1, RAP1A, BTBD7, UBXN2B,
TBC1D12, CCDC6, CDC42EP4, NUFIP2, PPARD, TGIF2, ACSL1, HS3ST5, WASF3, HIVEP2, CHD2, KDM5C, SPEN, TIMP3, PPARGC1A, ZFPL1, PROM1, GSTM3, SNX13, KMT2C, IGF1, LIMK2, MYO10, AK1, SLC2A1,
USP8, NSD2, C2CD2, IRF1, RABEP2, CDC27, CRACD, OLA1, SH2B3, CCND1, FHL5, PPP3CA, GRIA4, ATRN, RND2, ARHGAP5, H3-3B, MAML1, NFYA, ZCCHC24, ROBO1, TMEM181, KLC2, KLHL18, RNF144A,
PCNX1, PLEC, USP54, HAPLN1, PICALM, CNOT2, MIA3, GPBP1, TOM1L2, SCUBE3, ZNF276, LRATD2, ABHD5, TMCC1, ENAH, ZMIZ2, APPBP2, AFF3, GOLT1B, PARVA, PTCHD1, NR3C1, DLG2, RAB18, SNX8,
DSTYK, TMEM33, PTGER4, LRRC8A, PLLP, SLC44A1, DAPP1, ACTR1A, GABPA, TRPS1, HOOK3, SLC23A2, GARRE1, CUX1, SOX8, CTLA4, POU4F1, SPTBN1, DDX6, CACUL1, FBXO25, TFRC, IPO9, IGFBP5, ITGB8,
RASAL1, CIITA, FBXL20, GNG12, ZNF516, CAMSAP1, XPO4, KIF13B, DCLK1, DCTN5, KITLG, LPGAT1, FAM13A, ATXN1L, FOXP2, TRAF6, ZBTB41, AGPAT3, UBN2, SLC1A3, STX12, STRN4, RAB11A, POU2F1, RREB1,
BTG2, PHC3, NEXMIF, SLC36A1, DCUN1D5, TRAM2, PPP1CB, OSBPL8, LARP4B, TOR1AIP2, NFIA, SCAI, ANKH, FBXW11, NFAT5, INO80D, KMT2A, STX6, NFIB, UBL3, ZMAT3, SLC7A2, CRKL, MAF, BCAT1,
ZNF260, ANKRD52, TNFSF4, GLUL, USP46, FUT9, IGF1R, LHFPL2, LCOR, RAB14, LPP, ATXN1, TCF4, KPNA4, MARCKS, TRIM13, EIF5, ZNF275, ANTXR2, LSAMP, CADM2, GATC, FAM8A1, PTGR3, CNR1,
IRF4, NR5A2, MED1, ZNF793

Set: hsa-miR-3591-5p
Link: http://www.targetscan.org/cgi-bin/targetscan/vert_70/targetscan.cgi?mirg=hsa-miR-3591-5p
